# GPHA2

Organism: Homo sapiens
Source: Enrichr library BioPlex 2017
Set type: proteins that physically interact with the named protein or belong to its complex
Resource: http://bioplex.hms.harvard.edu/

Genes (13):
PLXNA2, LNPEP, ZNG1A, CNTNAP3, ADAM9, EPHA6, PCSK5, GPT2, ADGRV1, ANKRD46, FAAP100, FRAS1, LAMB2
